Set: trunk neural crest cell migration
Species: Danio rerio
Database: FishEnrichr library Phenotype GeneRIF
Set type: genes linked to the term through PubMed papers that mention both

Genes (16):
plod3, cdon, cdh2, erbb3b, sox9b, wnt11, nusap1, musk, col18a1a, cxcl12a, nrg1, foxd3, capzb, nrg2a, tfap2a, arl6ip1
